Organism: Homo sapiens
Source: Harmonizome dataset HumanCyc Pathways
Set type: pathway
Association: protein-pathway associations from curated pathways
Measurement: association by literature curation

Genes (14):
- ACSL3 (acyl-CoA synthetase long chain family member 3)
- ACSM1 (acyl-CoA synthetase medium chain family member 1)
- ACSBG1 (acyl-CoA synthetase bubblegum family member 1)
- ACSM3 (acyl-CoA synthetase medium chain family member 3)
- ACSL5 (acyl-CoA synthetase long chain family member 5)
- ACSL1 (acyl-CoA synthetase long chain family member 1)
- ACSBG2 (acyl-CoA synthetase bubblegum family member 2)
- SLC27A2 (solute carrier family 27 member 2)
- ACSM5 (acyl-CoA synthetase medium chain family member 5)
- FADS2 (fatty acid desaturase 2)
- ACSM6 (acyl-CoA synthetase medium chain family member 6)
- ACSM4 (acyl-CoA synthetase medium chain family member 4)
- ACSL4 (acyl-CoA synthetase long chain family member 4)
- ACSL6 (acyl-CoA synthetase long chain family member 6)

Gene set: γ-linolenate biosynthesis
Link: http://humancyc.org/HUMAN/NEW-IMAGE?type=PATHWAY&object=PWY-6000
